Relations of Homo sapiens SLC4A2 in MSigDB transcription factor motif sets, through Pathway Commons

SLC4A2 has its expression controlled by DDIT3; ELF2; ETS2; FOXM1; IRF1; LEF1; MAF; MAZ; MSX1; NKX2-1; NRF1; PITX2; REPIN1; RFX1; SMAD1; SMAD3; SP3; TCF3; TFDP1; ZBTB14; ZIC1.